GO term: dCTP catabolic process
Species: Mus musculus
Database: Gene Ontology annotations
Description: The chemical reactions and pathways resulting in the breakdown of dCTP, deoxycytidine triphosphate.
Identifier: GO:0006253
Synonyms: dCTP breakdown; dCTP catabolism; dCTP degradation
Parent terms: is a deoxyribonucleoside triphosphate catabolic process; is a pyrimidine deoxyribonucleoside triphosphate catabolic process; is a pyrimidine deoxyribonucleotide catabolic process; is a dCTP metabolic process
Aspect: biological process
Evidence codes: IBA biological aspect of ancestor; IEA electronic annotation; ISO sequence orthology

Genes annotated directly (1):
- Dctpp1 (dCTP pyrophosphatase 1): involved in, IBA; IEA; ISO
